neural plate morphogenesis
Danio rerio, ZFIN single-gene phenotypes, by affected structure or process

The process in which the anatomical structures of the neural plate are generated and organized. The neural plate is a specialized region of columnar epithelial cells in the dorsal ectoderm that will give rise to nervous system tissue.

Identifier: GO:0001839
Parent terms: is a morphogenesis of embryonic epithelium; part of neural plate development
Child terms with annotated genes: neural plate elongation (10); neural plate formation (1)
Aspect: biological process

Genes whose perturbation gives this phenotype (1):
- tdgf1 (teratocarcinoma-derived growth factor 1): (process quality) tdgf1<tz257/tz257> ZDB-PUB-140428-1

Further genes annotated to more specific terms (11):
- grk5 (G protein-coupled receptor kinase 5)
- dvl2 (dishevelled segment polarity protein 2)
- vangl2 (VANGL planar cell polarity protein 2)
- pigp (phosphatidylinositol glycan anchor biosynthesis, class P)
- def6a (DEF6 guanine nucleotide exchange factor a)
- cdh2 (cadherin 2, type 1, N-cadherin (neuronal))
- rnf111 (ring finger protein 111)
- wnt5b (wingless-type MMTV integration site family, member 5b)
- dvl3a (dishevelled segment polarity protein 3a)
- swap70b (switching B cell complex subunit SWAP70b)
- lrp5 (low density lipoprotein receptor-related protein 5)
